# THAP4 (THAP domain containing 4)

Organism: Homo sapiens
Source: ChEA3 tissue library, brain
Content: genes co-expressed with the factor in samples of this tissue

Co-expressed genes (300):
RAC1P9, LRRIQ4, EPO, ENTHD1, AC064836.3, COPE, GCK, YARS1, EIF5A, MRPL9P1, ADIPOR1P1, RP11-149F8.4, CTB-31N19.2, NLRP13, IFNA17, PCED1CP, GPAA1, BCRP1, AP2S1, OR5BS1, AC068042.1, ARF1, PRSS38, RP11-356K22.1, MAF1,
RP4-730K3.3, MBOAT7, ANKRD26P2, OAZ1, TUFM, RPL8, CYP2C18, RP11-420B22.2, RP11-216M21.4, COX6A1, CFL1, SRM, DHCR7, PFN1, PHF19, CAPNS1, SGTA, DDX49, RAB1B, ACTL10, MED6P1, RTL8C, GNB2, ADRM1, FABP5P4,
NDUFS8, GUK1, SNRPA, RP11-96L14.8, GPR137, FNDC8, LY6E, RP11-822E23.3, CDC37, TKT, THEM6, GPX1, TUBB4B, BSG, ATF4, ST3GAL4, RALY, DCXR, RBM42, RHBDD2, PSMD3, SLC25A3, GPX4, FBXW5, PTOV1,
MIF, TTLL12, RP11-98L5.4, SEPHS1P1, NRN1L, NDOR1, HSF1, ARHGDIA, PKN1, NPDC1, HGS, CYC1, METTL26, ATP6V0C, FASTK, RCE1, ADCK2, PGAM1, CERS2, CCDC85B, UBALD1, DHCR24, RNF187, CCDC106, TTYH1,
PTBP1, RNF167, PSMD8, COX8A, ZNF343, TOMM7, ZNF358, CTC-451A6.5, TSC22D4, RPS15, PFN1P3, RNASE1, ABHD17A, MLST8, CDK16, FAM174C, PAQR4, RPL19, AAMP, MYL3, ABHD8, CTSD, SLC25A11, BOK, RABAC1,
BOP1, FHL3, C11orf24, MDH2, KLHDC3, RP11-119H12.5, CYB5R3, NELFB, PPP2R1A, NDUFB10, STH, PTPA, LRRC59, ATP6AP1, ARL6IP4, KLF16, CLTA, RPL29, BCAR1, RPL28, BAD, DBNL, NDST1, SLC25A6, RP11-68D16.1,
PYY, BCL2L1, MAP1LC3A, SMARCE1P6, METRN, OR6C7P, RNF220, DCAF12L1, MLF2, RP11-144C9.1, COX4I1, NXT1, SPACDR, TBCB, SDF4, FKBP4, ARL2, ATP6V0E2, PHB2, GIPC1, TRDJ2, CST9LP2, TOMM22P4, AIP, MCRIP1,
COMT, ATXN2L, SLC75A1, ATP5F1D, VCP, DEAF1, SF3B2, VARS1, CLPTM1, JTB, OR51N1P, EPN1, PCSK1N, MPG, TAB1, TOMM40, ARF5, MTCH1, SPATA20, LONP1, RP5-1028K7.3, EFHD2, UBL4A, PEF1, ARPC5L,
SLCO4A1, TMEM250, DUS1L, SLC25A1, CCDC124, PPDPF, LAMTOR1, STUB1, TWF2, KLF4P1, RNH1, EIF4H, FLOT1, KCNK9, IRF2BP1, PNPLA2, ATP5MC1, TMEM120A, BBLN, UBE2M, SHISA4, RP11-295K3.1, NF1P7, DPP9, CLTB,
RP11-476B13.2, DVL1, TELO2, NDUFAF8, GEMIN4, ACTN4, NENF, DNMT3L, HNRNPA1P24, PRPF6, ELAC2, SLC52A2, CDC42EP1, PC, PEPD, SYNGR2, SLC3A2, ARHGAP8, NAPA, APEH, ALG12, IKBKG, MAP2K2, NUDC, WFS1,
CHCHD10, GRN, G6PD, HCRTR1, MT-ND1, RP11-478C1.8, PPP1R14A, SSBP4, ELOVL1, RAB4B, DPP7, RAC1, CAPZB, FSCN1, IDH2, CKB, SNRPB, RPS27, RPS5, ABHD14A, SZRD1, PRMT1, U2AF2, ADAM15, RAB5C,
RPL35, CSRP1, SF3B4, RP11-613F22.6, RPL7A, TSPAN15, PPP4C, ELOB, SEMA4B, SUSD3, FAM234A, PSMD2, PRAF2, CDC34, MEN1, HSD17B10, RPSA, PTGES2, AP3D1, CH17-38B12.4, DHX30, PPP6R1, COX6B1, FLII, GRINA
